Disease: isolated anophthalmia-microphthalmia syndrome
Species: Homo sapiens
Database: GenCC gene-disease validity submissions
Identifier: MONDO:0016764

Genes (2):
- ALDH1A3 (aldehyde dehydrogenase 1 family member A3): definitive (autosomal recessive, G2P) PMID:23312594 PMID:23591992
- RBP4 (retinol binding protein 4): moderate (autosomal dominant, Ambry Genetics)
